Organism: Drosophila melanogaster
Source: Alliance of Genome Resources disease annotations
Evidence codes: IEA electronic annotation

Associated genes (1):
- Gmppb (GDP-mannose pyrophosphorylase B): implicated via orthology, IEA based on GMPPB (Hsa)

Disease: muscular dystrophy-dystroglycanopathy type B14
A muscular dystrophy-dystroglycanopathy type B that has material basis in homozygous or compound heterozygous mutation in the GMPPB gene on chromosome 3p21.31.
Identifier: DOID:0112377
Synonyms: congenital muscular dystrophy, GMPPB-related; MDDGB14; Muscular Dystrophy-Dystroglycanopathy (Congenital with Impaired Intellectual Development), type B, 14; MUSCULAR DYSTROPHY-DYSTROGLYCANOPATHY (CONGENITAL WITH INTELLECTUAL DISABILITY), TYPE B14; muscular dystrophy-dystroglycanopathy (congenital with mental retardation), type B, 14
Parent terms: is a autosomal recessive limb-girdle muscular dystrophy; is a muscular dystrophy-dystroglycanopathy type B; is a intellectual disability
